Gene set: Hypothyroidism
Species: Homo sapiens
Database: Enrichr library Jensen DISEASES
Set type: genes associated with a disease
Resource: http://diseases.jensenlab.org/

Genes (14):
- SACS (sacsin molecular chaperone)
- PDE8B (phosphodiesterase 8B)
- C6orf15 (chromosome 6 open reading frame 15)
- RSBN1 (round spermatid basic protein 1)
- FOXE1 (forkhead box E1)
- ZBTB10 (zinc finger and BTB domain containing 10)
- ZNF804B (zinc finger protein 804B)
- VAV3 (vav guanine nucleotide exchange factor 3)
- MTF1 (metal regulatory transcription factor 1)
- C1QTNF6 (C1q and TNF related 6)
- SH2B3 (SH2B adaptor protein 3)
- HLA-DQB1 (major histocompatibility complex, class II, DQ beta 1)
- CTLA4 (cytotoxic T-lymphocyte associated protein 4)
- ASIC2 (acid sensing ion channel subunit 2)
